microRNA set: mir-296
Species: Rattus norvegicus
Database: miEAA, miRBase Family precursor

microRNAs (1):
- rno-mir-296
